Cell type: CD4+ T cell, Oviduct
Species: Homo sapiens
Database: CellMarker 2.0
Cell Ontology: CL:0000624
Papers: Single-cell transcriptomics identifies gene expression networks driving differentiation and tumorigenesis in the human fallopian tube. Cell reports 2021 (PMID 33852846)
Tissue: Oviduct
Condition: normal

Marker genes (1):
- CD3E (CD3 epsilon subunit of T-cell receptor complex): experiment (PMID 33852846)
